Organism: Homo sapiens
Source: Enrichr library Virus-Host PPI P-HIPSTer 2020
Set type: human proteins that interact, or are predicted to interact, with a virus or viral protein
Resource: http://phipster.org/

Genes (160):
NEK4, COBL, FN1, SBK3, CSNK1G1, NIM1K, DAPK3, ACVR1C, PRKY, CSNK1A1, CUL1, NEK3, TRIM28, NEK10, SCYL3, MYLK, VCP, TEX14, STK25, ERN2, ULK4, DCLK2, STK32A, TNK1, BARD1,
MAPK4, EIF4A3, CSNK1G2, TRIB2, LMTK3, CSNK1G3, IRAK4, EGFR, RPS6KC1, RPS6KA3, STK31, GSK3A, ULK2, YWHAQ, PRKCA, ELAVL1, ABL1, MARK2, GRK1, DAPK1, CCNB1, MARK3, IRS2, COQ8A, AURKA,
GRK4, SRC, PKN3, CSNK1A1L, CCND1, JAK3, RUNX1T1, PDPK1, CTNNB1, PDPK2P, PRKCB, MAK, ESR1, GRB2, NEK5, TSSK6, COPB1, PLEKHA7, PRKCD, GSK3B, HIPK3, MAST4, MAPKAPK5, PRKAA1, TSSK2,
RPS6KB1, PNCK, CAMK1D, YWHAE, PSKH2, HDAC1, NRBP2, TSSK3, MYC, SCYL2, BAG3, HSPA4, SFN, PFAS, MSN, CDK10, MAP3K19, YWHAZ, EPHA6, PLK1, NEK7, TGFBR1, ARHGAP23, STAT3, ATM,
TBCK, PRKACA, AAK1, LILRB1, TTBK1, ITPR3, GIN1, STK32C, YWHAB, MARK4, GRK5, MAPK8, STK33, SUMO1, ACVR2B, ILK, TRIB3, HIPK4, STKLD1, PRKX, CDK1, EPHA5, YWHAH, YWHAG, GRK7,
BRCA1, APP, RAB24, CAMKV, RAD23B, CSNK2A1, STK32B, BMX, CDK2, IRS1, DIPK1A, CHUK, MYLK4, PIM3, CDKL2, COQ8B, MAP3K3, AKT1, GRK2, SBK1, PRP4K, SBK2, RPL27A, PSKH1, DDX3X,
STK40, PRKAR2B, SRMS, TP53, EP300, HIPK1, STAT1, PRKD3, DCLK1, MAPK3

Gene set: Orf virus ORF130 putative serine/threonine protein kinase
